MP_ABNORMAL_PROESTRUS
Mus musculus, MSigDB 2026.2.Mm, Mammalian Phenotype Ontology

any anomaly or aberrant timing of the first phase of the estrous cycle which begins when a new batch of eggs reach maturity within ovarian follicles that are ripe and large; external examination of the female usually shows a bloated vulva with an open vagina

Exact source: MP:0009013

Members (12):
- Abhd2 (abhydrolase domain containing 2)
- Bmi1 (Bmi1 proto-oncogene, polycomb ring finger)
- Clock (clock circadian regulator)
- Csf1 (colony stimulating factor 1 (macrophage))
- Gabbr1 (gamma-aminobutyric acid type B receptor subunit 1)
- Gnrh1 (gonadotropin releasing hormone 1)
- Magel2 (MAGE family member L2)
- Nhlh2 (nescient helix loop helix 2)
- Nr2c2 (nuclear receptor subfamily 2, group C, member 2)
- Prl (prolactin)
- Six6 (sine oculis-related homeobox 6)
- Timp1 (tissue inhibitor of metalloproteinase 1)
